# Brachydactyly

Organism: Homo sapiens
Source: Harmonizome dataset DisGeNET Gene-Disease Associations
Set type: disease
Association: gene-disease associations curated from genetic association studies
Measurement: genetic association by data aggregation from genome-wide association and other genetic association studies

A bone development disease characterized by short fingers and toes. (Human Disease Ontology, DOID_0050581)

Genes (348):
TGFBR2, ZIC1, CRP, NOTCH1, NIPBL, RUNX2, HNRNPR, HDAC4, TRIO, FLII, B3GLCT, RASA2, SHOX, C12orf57, ECEL1, KAT8, CHSY1, DYNC2I1, KDM5C, COL2A1, PRMT7, NOTCH2, FGD1, DYNLT2B, NLRC4,
CSPP1, SHOC2, ATP6V1B2, COL11A2, OFD1, INSR, PCNT, DHCR7, GHRH, IFT43, CAMK2G, DPF2, PPP3CA, NRAS, EXTL3, SMC1A, RPL10, PIK3R1, WASHC5, KRAS, LAMB3, FAM111A, KIAA0753, AFF4, ADAMTS10,
SPART, SACS, BPNT2, MYMK, ITGB6, PLXND1, ZDHHC24, DOCK6, WDR35, SMAD4, BBS5, KDSR, KLLN, LBR, POC1A, RRAS, IFT81, SHH, EIF2AK3, TWIST1, CHST11, FLNA, COL25A1, CHST3, NBAS,
EPHB1, GATA6, CHN1, LIG4, MAP2K1, PCYT1A, DYNC2I2, MAGEL2, DEAF1, NXN, BMP4, HDAC8, GPC1, WDR19, BMP2, DVL1, PTH1R, GLI3, ADAMTS17, DMP1, MKKS, PPP1CB, PDE6D, SCAPER, SI,
CANT1, KAT6A, NKX2-6, GABRD, GJB2, MEGF8, RIN2, ALX1, PARP1, AHSG, CHD7, PRPF31, PAX3, PNPLA6, GJB4, DCPS, IFT57, JAG1, TBX1, DYM, SIK3, ALX3, CASP9, LZTFL1, DYNC2LI1,
FAM149B1, SRCAP, DVL3, PTCH2, CILK1, MRAS, GJA5, GJB3, PADI4, FGF9, PTEN, GPC4, FLNB, TRIP11, IFT140, ARID2, ESCO2, TBC1D24, KIF7, REN, ADAMTS12, KCNAB2, KCNK4, NPR2, NOG,
CPLANE1, REV3L, IFT52, CRIPT, GPX4, SH3PXD2B, RTTN, PPM1D, QRSL1, SIL1, BMPR1B, TRPV4, FTO, SIN3A, SOS2, SMARCA2, PIGN, IHH, GATA4, PTCH1, CTSK, COL1A2, ZFPM2, DONSON, PAH,
SLC2A1, BBS4, IARS2, RIT1, SDHB, CRYGD, PDGFRB, RERE, HOXA1, MRPS16, PDE3A, BGN, WNT5A, BBS1, BTC, POGZ, ADNP, PRDM16, MAP3K7, TCF12, ACSL3, MED12, IL2, WNT4, CITED2,
SDHC, GDF5, GEM, HUWE1, STAMBP, BMPR1A, ANKRD11, NKX2-5, KIR2DL3, ATRX, ANTXR2, TCTN3, PDE4D, GDF1, TMEM67, PTH, EVC, EHMT1, RB1, ATP7A, NSUN2, INPPL1, SLC26A2, GLI1, COL11A1,
FGFR1, BRD2, CWC27, ACAN, ERF, SDHD, EXOSC2, A2ML1, CEP120, TTC21B, PIGS, LZTR1, RAI1, SOX3, PTPN11, SYK, KIR3DL1, MUC1, HOXA13, DYNC2H1, PTHLH, TMEM216, ARHGAP31, KAT6B, KCNJ2,
RBPJ, TBL1XR1, YY1AP1, TBX22, POMP, PARK7, SPECC1L, HOXD13, SKI, TNNT3, MGAM, PGM3, IL13, SLC6A2, DLL4, NLRP3, SEMA3E, FGFR2, IFT122, EOGT, FBN1, IFT172, LONP1, FZD2, MACROH2A1,
PHPT1, BHLHA9, RAF1, FGFR3, SMC3, EFNB1, MEFV, MAFB, CSNK2A1, CCDC22, PAPSS2, ROR2, CCDC28B, CASP3, MBTPS1, TBX15, GNAS, ELK3, ZDHHC9, RPS6KA3, EXT1, TRPS1, SNX14, GJA1, SLURP1,
SLC35C1, PORCN, MAF, PTDSS1, KCNB2, SMARCD2, IFT80, RLIM, LTBP3, RAB23, PRKAR1A, ENPP3, PIK3CA, FZD1, NEK1, HLA-DRB1, SLC35D1, HIP1, KIAA0586, FRAS1, UPF3B, BBIP1, ARID1A, GHR, INPP5K,
BRAF, IQSEC2, GATA5, PITX1, TULP1, LTBP2, FOXC1, COL10A1, SOS1, MGAT3, ARL6, AKT1, KIF15, TMEM256, SUFU, LMNA, SEC23B, POP1, COMP, PPP2R1A, TBCEL, ASAH1, EVC2

Link: https://www.disgenet.org/browser/0/1/0/C1300267
